Term: lymphedema
Species: Homo sapiens
Database: DISEASES (Jensen lab), knowledge channel; confidence from 1 to 5
Description: A lymphatic system disease that is characterized by the abnormal accumulation of lymph fluid in the body's tissues, leading to swelling.
Identifier: DOID:4977
Synonyms: early onset lymphedema; lymphatic edema; lymphedemas; lymphoedema; Nonne Milroy disease; Nonne Milroy lymphedema
Parent terms: is a lymphatic system disease
Child terms with annotated genes: hereditary lymphedema (1); Hennekam syndrome (2); lymphedema-distichiasis syndrome (1)

Genes annotated directly (1):
- FLT4 (fms related receptor tyrosine kinase 4): confidence 5, MedlinePlus

Further genes annotated to more specific terms (3):
- CCBE1 (collagen and calcium binding EGF domains 1)
- FAT4 (FAT atypical cadherin 4)
- FOXC2 (forkhead box C2)
